mitochondrial fatty acid beta-oxidation of unsaturated fatty acids
Rattus norvegicus, Reactome, Enrichment Map gene sets

Identifier: R-RNO-77288.1
Note: members projected from human orthologs

Genes (3):
Eci1, Acadm, Decr1
